Organism: Homo sapiens
Source: Gene Ontology annotations
Aspect: cellular component
Evidence codes: IBA biological aspect of ancestor; IDA direct assay; IEA electronic annotation; IPI physical interaction; NAS non-traceable author statement

Genes annotated directly (26):
- NASP (nuclear autoantigenic sperm protein): part of, NAS PMID:30177573
- KANSL2 (KAT8 regulatory NSL complex subunit 2): part of, IDA PMID:20018852; IEA
- ING4 (inhibitor of growth family member 4): part of, IDA PMID:16387653; IBA
- RBBP7 (RB binding protein 7, chromatin remodeling factor): part of, NAS PMID:22615379; NAS PMID:30177573
- MEAF6 (MYST/Esa1 associated factor 6): part of, IDA PMID:16387653; IPI PMID:16387653; IEA
- BRPF1 (bromodomain and PHD finger containing 1): part of, IDA PMID:24065767
- JADE1 (jade family PHD finger 1): part of, IDA PMID:16387653; IPI PMID:16387653; IBA; IEA
- ING5 (inhibitor of growth family member 5): part of, IDA PMID:16387653; IPI PMID:16387653; IDA PMID:24065767
- JADE3 (jade family PHD finger 3): part of, IDA PMID:16387653; IBA; IEA
- KAT2A: part of, IDA PMID:29973595; IDA PMID:31527837
- KANSL1 (KAT8 regulatory NSL complex subunit 1): part of, IDA PMID:20018852; IEA
- OGT (O-linked N-acetylglucosamine (GlcNAc) transferase): part of, IDA PMID:20018852
- MCRS1 (microspherule protein 1): part of, IDA PMID:20018852
- EP300: part of, IEA; IBA
- HCFC1 (host cell factor C1): part of, IDA PMID:20018852
- KANSL3 (KAT8 regulatory NSL complex subunit 3): part of, IDA PMID:20018852
- KAT7: part of, IDA PMID:16387653; IPI PMID:16387653; IDA PMID:24065767; IDA PMID:26620551
- PHF20 (PHD finger protein 20): part of, IDA PMID:20018852
- KAT8: part of, IDA PMID:20018852
- WDR5 (WD repeat domain 5): part of, IDA PMID:20018852
- HAT1: part of, NAS PMID:22615379; NAS PMID:30177573
- CREBBP: part of, IEA; IBA
- ASF1B: part of, NAS PMID:30177573
- JADE2 (jade family PHD finger 2): part of, IDA PMID:16387653; IBA; IEA
- BRPF3 (bromodomain and PHD finger containing 3): part of, IDA PMID:26620551
- ASF1A: part of, NAS PMID:30177573

Genes annotated directly: part of, IEA (5):
EPC2, KAT5, EPC1, KANSL1L, KAT2B

Further genes annotated to more specific terms (69):
EP400 POTEKP PHF20L1 YEATS2 DR1 ENY2 TRRAP TADA2A ING3 MSL3B KAT6A POLE4 TAF6 POTEJ ATF2 TADA2B MORF4L2 TADA3 MORF4L1 SUPT20HL1 SUPT3H EP400P1 KAT14 KAT6B ZZZ3
POTEE ACTB TAF5 ACTL6B SUPT20H RUVBL1 SF3B5 TAF5L DMAP1 POLE3 USP22 RUVBL2 TADA1 MSL1 ACTBL2 MBTD1 SUPT20HL2 ATXN7L3 POTEF ACTL6A POTEI MSL3 SF3B3 VPS72 TAF12
ATXN7 MRGBP TAF6L SUPT7L MAP3K7 TAF10 TAF9 BRD8 TAF7 ACTG1 MBIP SGF29 ACTL8 TAF9B YEATS4 MSL2 TAF2 BRD1 TAF4

GO term: histone acetyltransferase complex
A protein complex that possesses histone acetyltransferase activity.
Identifier: GO:0000123
Synonyms: histone acetylase complex
Parent terms: is a protein acetyltransferase complex; part of chromatin
Child terms with annotated genes: SAGA-type complex (39); H3 histone acetyltransferase complex (8); H4 histone acetyltransferase complex (46)
